Set: U2OS
Species: Homo sapiens
Database: Harmonizome dataset CCLE Cell Line Gene Expression Profiles
Set type: cell line
Association: gene-cell line associations by differential expression of gene across cell lines
Measurement: gene expression by microarray

High expression (310):
DRD1, OR4N4, RPL10L, LOC442028, HSD17B3, DCHS2, CCDC62, HMGXB4, TTC28-AS1, CEP192, CHD4, CSDC2, SHOC1, DCTN6, LOC100505715, LINC00470, NDN, PBK, TUBA3C, LOC100506895, CDKN3, MYL2, EZHIP, VTI1B, LRRC20,
PCLO, CEP76, PALS1, PSMG2, BMP5, LOC727924, OSBPL10, ZW10, NAIF1, RECQL4, TCP11L1, DYNLL2, MFAP2, ADNP2, AURKC, LEPROTL1, CLPTM1L, ZNF404, TIAM2, BIRC5, RPA3, SAP130, SUN3, SPC25, H2BC7,
PHF2P1, ILDR2, KRT75, LRRC4C, NDC80, ZNF283, JPH3, POLR2J, PARD6G, HCFC1R1, EXTL3, DHRS2, GTSE1, CENPA, NF2, H2BC10, GUCY1A2, CEP43, UGP2, H2BC6, USP42, GLI2, SERTAD4-AS1, GSTZ1, LSM14B,
TYMS, NUDT1, ZXDB, EEF1D, KIF23, ADAM32, TNNT2, SARAF, LOC151760, TXNRD2, H1-2, GALNT16, TEF, OAZ2, PRAME, DLGAP5, LRP5L, MAGEA1, METTL17, DCP1B, ZNF662, KIFC1, TK1, TFIP11, ABCB9,
PIF1, KIAA1210, TTC31, LRRC14, PRR11, LCAT, MAGEA8, BPIFB4, H3C1, ZNF280B, ADAMTS12, KIF2C, TNNC1, EDIL3, CFAP58, CEP131, ADGRB2, LINC00862, MOSPD3, LOC730098, FOXM1, DRC11, MGC2889, CCDC102A, DNAJB5,
H4C8, NCAPH, CLU, LRRC4B, SLC6A16, H1-0, MED6, ARHGAP28, LINC00226, TEX261, FES, SNX8, DNAJB2, LOC643923, UFD1, HAPLN1, MRPL40, CMSS1, LOC728024, ANO2, PITPNB, PABPC4L, AP4M1, ZXDA, CFAP95,
ZKSCAN5, NLRP5, SCARA3, RIMKLB, TTYH1, C1QTNF12, GPR137C, H2BC12, LOC100130992, TLR4, LOC643072, DBF4, CGRRF1, MN1, TAFA5, GP6, BAX, LOC100130700, CENPO, C1QTNF2, NUDT10, PRIM1, PARP2, JPH4, TRAIP,
POLE2, ZBTB26, RHNO1, RAD51C, H4C1, SGPL1, H2BC21, ARC, COG1, ZWINT, ESCO2, CHRAC1, USP32, CTDSP2, C5orf46, CSRP3, FOXS1, SPECC1L, PUF60, CNPY4, C1QL1, CALN1, ZC3H3, PSRC1, NOX4,
COPS6, LRRN1, POU4F3, CADM3, ELFN1, ARHGEF40, CSNK1G3, RNF217, GRID2, PLCE1, ELMO2, ZNF311, DCAF12L2, PRIM2, ATP5MF, GFUS, CXCL14, YTHDF1, TNNT1, LRRC23, FAM171A1, AGO2, SPRING1, FANCG, TAF6,
NXPH2, CCNF, LOC100505727, CARD18, ZSCAN21, NDST1, TRAV12-3, LOC100506922, PCDHB5, MCM7, RALY, LOC100505932, OIP5, POP4, BRAT1, CDC20, TIMM10, H1-1, ZSCAN31, CCNE1, KIF4A, SPAG5, TONSL, RRM2, FEN1,
NIN, SNX1, VGLL2, PKD1L1, SKIL, BANF1, LOC100129361, GSG1, PPP3CA-DT, INTS9, CAPSL, PTPN21, DEUP1, C8orf82, LOC100128840, SELENOW, NUSAP1, FOXJ2, EIF2AK1, CDC45, NR1D2, ACADL, VRK2, CENPM, ASPHD2,
PTRHD1, LOC728819, LOC100506718, CHST6, CDK14, PPM1D, H3C4, ZNF214, KCNJ5-AS1, LNP1, ZNF827, ST6GALNAC5, GAREM2, ADNP, NR6A1, SLC29A4, CADM4, INTS15, ERF, QRFPR, TAS2R3, TSLIG2, RNFT1, RGMA, MXD3,
C22orf46P, MEIS3, SCN5A, BRIP1, RNF121, AAAS, ZC2HC1B, AP1S1, HEATR6, TUBD1

Low expression (382):
FAM163A, CCDC61, ZNF282, LOC100506175, CDC73, LOC646268, TTC13, AGPAT3, LARP4B, RIOK3, LOC340017, LOC100506388, TMC1, XRN1, EEF1AKMT1, SERBP1, SLC4A9, PIGP, CUL1, CCL16, UBE2N, OBP2B, CHPF2, FASTK, LRRC10B,
RGS7BP, ACTR3B, ACKR5, MGC12916, MORC3, GTPBP4, SUPT3H, NKAP, SLC35D3, LRRC8D, TUBG2, EIF1AX, ACTL10, GLRX2, KRTAP3-3, OPN1SW, ZNF563, FGF14-IT1, LOC93622, MTDH, DYRK1A, PAXIP1, ZNF398, HTR3C, DCANP1,
COMMD2, U2SURP, PPP1R2C, ZNF233, TARBP1, CCDC42, INTS3, OR2C3, TPPP3, NOM1, MKNK1, RLIG1, WDR37, HSPA9, SPAG6, IL3, KRT76, RO60, FBLN2, TMEM198, SERP1, SLC34A1, HPS3, PLD6, D21S2088E,
EIF2S3, ENTPD1, ATP13A1, ART4, CPA2, HDAC4, CBFA2T3, BTN1A1, TIPARP, LGI4, NDUFA5, PRTN3, STEEP1, HDHD3, SREK1IP1, NCK1, MKRN7P, ABCF2, S100G, LINC00477, ZNF746, NTS, KMT2C, WDR87, CLCN1,
SPTA1, KRT73, ASCC2, TOM1L1, NODAL, S100A1, LPA, SLC24A2, FBXW4, GPR84, ZER1, XIAP, C10orf71, ZNF75D, TINAG, GSPT1, UCHL5, KY, PLSCR2, RMC1, C16orf82, TSHR, ZNF783, PCF11, DNTT,
KCND3, ENDOG, NUB1, LIPI, C2CD4B, CALCA, TEX15, ATG4A, CPT1A, CTAGE11P, LOC340107, DOP1A, CARD14, SEC23B, KRCC1, IGIP, PRM1, ST20, RHCE, MYRFL, CCDC9, HMCN2, KCNN3, ZNF560, MYOM1,
EDEM3, ESR1, ATP6V1F, TMEM216, SH3BGR, ARL1, ESAM, NUFIP2, ZHX3, HOXB4, P2RY10, C20orf203, POC1B, GPR68, FHAD1, ATP6V0A1, SLC44A4, NMRAL1, CYP2C19, SFTA2, ILDR1, RPL22, ADHFE1, TIPRL, TM9SF3,
ITGA8, EIPR1, DBH, HDHD5-AS1, POMT1, ACP3, IRF7, FBXL5, ATR, GZMH, GFM1, IFT80, TTC3, ACTR6, BRWD1, CPO, FBXW2, TTLL10, CRHR2, ZNF212, BCORP1, GCHFR, SKP1, TNK1, ETF1,
CCR3, XXYLT1, FBXL21P, CAPN12, ITGA9, ENPP7, SCG3, BTBD16, ZC3H6, RAB7A, GPD1, PGLYRP4, LOC375196, LOC100505835, ARV1, PIGZ, NTSR1, NDUFC2, HSPA4L, MGC27345, PDIA4, SIT1, NUDT7, SPOUT1, HLA-DQB2,
GOT1L1, LOC401463, ZCWPW2, RARB, SLC13A2, IFRD1, SETD4, IL5, ABCB6, IGHV2-5, PPBPP2, FAM8A1, LRIF1, SKAP2, SERHL2, ENPP3, WWC3, WFDC12, HJV, SEC14L3, TAF4B, PIM2, TMEM232, LMLN, ERICH1,
VRTN, ITIH2, ANKRD13A, ARHGAP39, KHDRBS2, RBM33, NCR1, RAB21, KRR1, EPCIP, SCGB1C1, SMIM43, COX7B2, NOP14, LOC100506071, CIMAP1A, DDC, KRABD5, IL20, GAGE1, ABCC10, URGCP, TSPYL3, TAOK3, LOC100507391,
PRSS27, LOC100505515, H2AC17, KLHDC10, CARS2, WDR26, HLA-DRA, RGS11, SLC39A2, HTR1E, ZNF839, DOP1B, MUC17, UBE3C, ZDHHC9, KLHL21, KDSR, LINC02078, AIM2, TM6SF2, LOC100506730, CYP4A11, SLC8A1, C8A, ATP1B3,
CHMP2A, SPATA31G1, RBM26-AS1, APCS, FAM47C, RHEB, MMP17, SIGLEC16, SLC17A5, FKTN, IL16, C16orf86, OPRPN, REEP5, CIMAP1B, TMEM31, GLUD1, CCK, SPATA1, CHCHD10, KCNC3, NRIP2, ATXN10, COXFA4L2, KLK3,
KBTBD12, GJA8, FXYD7, POMP, NOX1, UTY, KLLN, IGSF22, AKAIN1, TLR2, ADH1A, MYNN, LOC100128751, THEMIS2, ANKHD1, SDCCAG8, NT5C1A, CTAGE1, SPRY4, IL2, LYRM7, TM2D1, PPP1CB, ARL9, OR1C1,
BTBD6, NLRP13, SEC62, LUC7L2, NT5DC1, PDZD9, TBC1D15, COQ8A, CP, SEL1L2, CCDC92, EEF2K, CDIPT, LDHD, ANKRD53, SAT1, PHF20, ITGAD, TMEM68, SLCO1B1, TOMM20, HCRTR1, VPS36, CCDC158, NEUROD4,
RABGEF1, MS4A8, SPHKAP, LGALS13, LALBA, PDCL2, IL4I1
